Organism: Mus musculus
Source: Mouse Genome Informatics, Mammalian Phenotype annotations of single-gene genotypes

Genes whose perturbation gives this phenotype (17):
- Col4a2 (collagen, type IV, alpha 2): Col4a2<em1(IMPC)Wtsi>/Col4a2<em1(IMPC)Wtsi>
- Wbp11 (WW domain binding protein 11): Wbp11<em1Gcha>/Wbp11<+> PMID:33276377
- Polb (polymerase (DNA directed), beta): Polb<tm1a(KOMP)Wtsi>/Polb<tm1a(KOMP)Wtsi>
- Sh3pxd2a (SH3 and PX domains 2A): Sh3pxd2a<tm1b(EUCOMM)Wtsi>/Sh3pxd2a<tm1b(EUCOMM)Wtsi>
- Wfikkn1 (WAP, FS, Ig, KU, and NTR-containing protein 1): Wfikkn1<tm1.1Sjl>/Wfikkn1<tm1.1Sjl> PMID:24019467
- Camsap3 (calmodulin regulated spectrin-associated protein family, member 3): Camsap3<tm1a(EUCOMM)Wtsi>/Camsap3<tm1a(EUCOMM)Wtsi>
- Mllt3 (myeloid/lymphoid or mixed-lineage leukemia; translocated to, 3): Mllt3<tm1Thr>/Mllt3<tm1Thr> PMID:12242306
- Pthlh (parathyroid hormone-like peptide): Pthlh<tm1a(KOMP)Wtsi>/Pthlh<tm1a(KOMP)Wtsi>
- Setd5 (SET domain containing 5): Setd5<tm1a(EUCOMM)Wtsi>/Setd5<+>
- Cert1 (ceramide transporter 1): Cert1<tm1a(KOMP)Wtsi>/Cert1<tm1a(KOMP)Wtsi>
- Dbn1 (drebrin 1): Dbn1<tm1b(KOMP)Wtsi>/Dbn1<tm1b(KOMP)Wtsi>
- 1700067K01Rik (RIKEN cDNA 1700067K01 gene): 1700067K01Rik<tm2a(KOMP)Wtsi>/1700067K01Rik<tm2a(KOMP)Wtsi>
- Smg9 (SMG9 nonsense mediated mRNA decay factor): Smg9<tm1b(EUCOMM)Wtsi>/Smg9<tm1b(EUCOMM)Wtsi>
- rh (rachiterata): rh/rh PMID:4837306
- Prmt7 (protein arginine N-methyltransferase 7): Prmt7<tm1a(EUCOMM)Wtsi>/Prmt7<tm1a(EUCOMM)Wtsi>
- Adamts3 (ADAM metallopeptidase with thrombospondin type 1 motif 3): Adamts3<tm1b(KOMP)Wtsi>/Adamts3<tm1b(KOMP)Wtsi>
- Coro1c (coronin, actin binding protein 1C): Coro1c<tm1a(KOMP)Wtsi>/Coro1c<tm1a(KOMP)Wtsi>

Phenotype: abnormal cervical rib
alternate location or appearance of a rare supernumerary rib commonly articulating with the seventh cervical vertebrae (above the normal first rib) but not reaching the sternum anteriorly
Identifier: MP:0008922
Parent terms: is a abnormal rib morphology
